interleukin-1 binding
Homo sapiens, Harmonizome dataset GO Molecular Function Annotations 2025

Interacting selectively and non-covalently with interleukin-1. (Gene Ontology, GO_0019966)

Link: http://amigo.geneontology.org/amigo/term/GO:0019966
Set type: molecular function
Association: gene-molecular function associations from curated gene annotations
Measurement: association by literature curation

Genes (8):
PXDN HAX1 TRIM16 IL1RN NLRP7 A2M IL1RAPL1 IL36RN
